Relations of Homo sapiens KRT10-AS1 in MSigDB transcription factor motif sets, through Pathway Commons

KRT10-AS1 has its expression controlled by CBFA2T2; CBFA2T3; JUN; RUNX1; RUNX2; STAT6.